Adult-onset distal myopathy due to VCP mutation
Homo sapiens, Orphanet rare diseases and associated genes

A rare, genetic distal myopathy disorder characterized by middle age-onset of distal leg muscle weakness, atrophy in the anterior compartment resulting in foot drop, without proximal or scapular skeletal muscle weakness. Rapidly progressive dementia, Paget disease of bone and hand weakness have been reported. Muscle biopsy shows pronounced myopathic changes with rimmed vacuoles.

Identifier: ORPHA:329478
Parent terms: is a Autosomal dominant distal myopathy

Associated genes (1):
- VCP (valosin containing protein): disease-causing germline mutation(s), PMID:21684747
